# retinitis pigmentosa 80

Organism: Rattus norvegicus
Source: Alliance of Genome Resources disease annotations
Evidence codes: IEA electronic annotation

A retinitis pigmentosa that has material basis in homozygous or compound heterozygous mutation in the IFT140 gene on chromosome 16p13.

Associated genes (1):
- Ift140 (intraflagellar transport 140): implicated via orthology, IEA based on IFT140 (Hsa)

Identifier: DOID:0061111
Synonyms: RETINAL CILIOPATHY DUE TO MUTATION IN THE RETINITIS PIGMENTOSA-1 GENE; RP80
Parent terms: is a autosomal recessive disease; is a retinitis pigmentosa
